# PMC5752532-oncotarget-08-109436-s004.xlsx-Cancer Vs CIN-up-Pathways In Cancer

Organism: Homo sapiens
Source: Enrichr library Rummagene signatures
Set type: gene sets mined from supplementary tables of open-access papers
Resource: https://rummagene.com/

Labelled up (15):
CDK2, STK4, FZD7, CBL, CRKL, ABL1, PIAS2, E2F3, CREBBP, MAP2K1, ITGB1, TCF7L1, ETS1, WNT11, E2F1

Study: PMC5752532
